GO term: peptide-methionine (R)-S-oxide reductase activity
Species: Candida albicans SC5314
Database: Gene Ontology annotations
Description: Catalysis of the reaction: L-methionyl-[protein] + [thioredoxin]-disulfide + H2O = L-methionyl-(R)-S-oxide-[protein] + [thioredoxin]-dithiol.
Identifier: GO:0033743
Synonyms: protein-methionine-R-oxide reductase activity
Parent terms: is a oxidoreductase activity, acting on a sulfur group of donors, disulfide as acceptor; is a catalytic activity, acting on a protein
Aspect: molecular function
Evidence codes: IBA biological aspect of ancestor

Genes annotated directly (1):
- CAALFM_C101040WA (peptide-methionine (R)-S-oxide reductase): enables, IBA
